# Disorder of skeletal system

Organism: Homo sapiens
Source: DisGeNET, all sources
Class: Disease or Syndrome

Score below 0.1, mostly text-mined (25):
RUNX2, CCN6, EXT2, SQSTM1, SOST, BGLAP, COL2A1, COMP, EXT1, FGFR1, FGFR3, FGFR2, FN1, GPX1, GTF2H1, NOTCH2, PTH1R, RMRP, FGF23, MBTPS1, KHDRBS1, NUP62, DCTN4, FAM20C, DYNC2H1

UMLS: C0263661
